Organism: Homo sapiens
Source: ChEA3 tissue library, lung
Content: genes co-expressed with the factor in samples of this tissue

Co-expressed genes (300):
HNRNPA3, PUM2, CPSF7, GSE1, PATZ1, FAM168B, DYNLL2, HNRNPUL2, JADE3, APP, TOMM20, UBTF, UNC119B, LSM14B, PHF10, SMG7, ADGRL1, FNBP1L, ANP32A, HNRNPA1, ILF3, SERTAD4, UBP1, RAVER2, ACVR1B,
PHF2, RAD23B, CHD3, UBQLN4, PIP4K2B, RCC2, ATP1A1, ATXN7L3B, PAFAH1B1, FAM168A, RPL22, HNRNPA0, NUMA1, TARDBP, ARHGAP35, CMTM4, SP1, ZCCHC14, PKP4, FAM20B, PRRC2B, MLLT6, EIF4B, PCMTD2, CREBZF,
UBE2Q1, TET3, BCL2L2, RPRD1A, PEX5, POGK, AKAP1, MAGEF1, SYNCRIP, KLHL23, POGZ, PTPRF, DHX9, ARF3, VANGL2, TMEM94, CBX2, DLG3, GLYR1, GNB1, RAD21, HOOK1, PPP1R26, PPP3R1, UBE2E1,
FBXO11, SF1, MYEF2, SREBF2, MEX3A, EFNB3, TMEM123, ASPNAT, ACIN1, ZBTB12, SRSF1, HNRNPUL2-BSCL2, WDR6, CDC42BPG, FUS, NFE2L1, XPO7, KHDRBS1, DHX40, ATXN7L3, ZMYND11, COBL, YWHAG, ALDH5A1, SS18L1,
CRAMP1, BAG6, SEPHS1, ZNF740, PNN, KLHDC10, PLEKHA7, ADCY6, HCN3, CERS6, CBX1, ATP9A, RPL23AP42, GANAB, DDX23, CTNND1, AC138969.4, VEZF1, C2CD5, ZDHHC23, DESI2, TOP2B, SPIN1, DYNC1LI2, SEPTIN2,
GTF2I, SETD1B, KDM4A, SMC1A, NCOA5, GNAS, MLEC, HNRNPU, DDX17, HNRNPL, KCTD3, HS2ST1, RGP1, ZFP91, RTN3, DDX39B, SEMA6C, RPS24, ATXN1L, GTF2IP4, PBX2, PI4K2B, HTATSF1, SLC35E2B, CHD4,
MSL1, FAM199X, PODXL2, PPM1H, DDX42, ZBTB5, SETDB1, ZDHHC20, PARP1, SERBP1, APH1A, FOXP4, RCBTB1, RP5-1187M17.10, BLTP2, TAF4, DTX3, BRPF3, GPR107, C1orf115, KIDINS220, MAST2, SUCO, TSLIG3B, MDC1,
ZNF768, HIRA, ARHGAP32, MT-CO1, TUB, AGAP1, HID1, RPRD1B, SOCS7, SLC25A27, TAF5L, IPO7, PRRC2A, ATP5PBP5, KHNYN, CELSR2, NONO, HDGF, ZBTB39, TUBB2B, ZBTB44, SSRP1, RP4-816N1.8, PAN2, PIK3C2B,
TM9SF3, GIGYF1, PPP2CB, B4GALNT4, SMARCD1, ARHGAP39, TAF15, FUBP1, UBE2QL1, FOXK2, PURB, SLC25A29, SNRNP200, HNRNPD, ZNF146, RERE, ZC3H11A, ID4, TJP1, YWHAE, LSM14A, ZMYM3, STRN, LRRC39, NUCKS1,
DDR1, MAZ, HMGN1, KMT2B, EEF1A1, CYB561, SEC63, KIF1A, EPCAM, ZNF704, CAMKK2, RPS7, LUC7L3, AFDN, HNRNPDL, AC024937.6, IPO8, AC009336.19, PHC1, REPIN1, KAT2A, MARCKSL1, LMTK2, AIF1L, BAHCC1,
PRR36, RP11-22B23.2, MBD6, TAB2, FAR1, MTA1, VAV2, UBN1, ZBTB7B, DPYSL3, AC018641.7, PABPN1, TPR, C5orf24, SOWAHA, EPB41L4B, EIF3A, CLSTN1, NUS1, RP11-365F18.6, CAMSAP3, DYRK1A, INPPL1, RBM26, THAP12,
ITPR3, ESRP2, RP11-488L18.6, MTA2, LARP1, TRAF4, ATP2A2, TFDP1, PTPN11, DVL3, ZNF512B, RXRB, DCAF12, CTD-2318O12.1, RPL6, SRRM2, CTDSP2, NEURL1B, HNRNPK, DCAF7, NUP160, NCOA6, DEK, TRIM44, HNRNPH3

Transcription factor: ZNF664 (zinc finger protein 664)
